Organism: Danio rerio
Source: Gene Ontology annotations
Aspect: cellular component
Evidence codes: IBA biological aspect of ancestor; IEA electronic annotation

Genes annotated directly (7):
- si:ch211-140m22.7 (si:ch211-140m22.7): part of, IEA; IBA
- si:dkey-22n8.3 (si:dkey-22n8.3): part of, IEA; IBA
- atp5f1c: part of, IEA
- atp5f1e: part of, IEA
- si:dkey-21c1.4 (si:dkey-21c1.4): part of, IBA
- atp5mf: part of, IBA
- atp5mk: part of, IBA

GO term: proton-transporting ATP synthase complex
A proton-transporting two-sector ATPase complex that catalyzes the phosphorylation of ADP to ATP during oxidative phosphorylation. The complex comprises a membrane sector (F0) that carries out proton transport and a cytoplasmic compartment sector (F1) that catalyzes ATP synthesis by a rotational mechanism; the extramembrane sector (containing 3 a and 3 b subunits) is connected via the d-subunit to the membrane sector by several smaller subunits. Within this complex, the g and e subunits and the 9-12 c subunits rotate by consecutive 120 degree angles and perform parts of ATP synthesis. This movement is driven by the hydrogen ion electrochemical potential gradient.
Identifier: GO:0045259
Synonyms: F1-F0 complex; hydrogen-translocating F-type ATPase complex; hydrogen-transporting ATP synthase complex
Parent terms: is a proton-transporting two-sector ATPase complex; is a cation channel complex; is a respiratory chain complex; is a catalytic complex
